Regulation of TP53 Expression and Degradation
Homo sapiens, Harmonizome dataset Reactome Pathways 2024

Link: https://reactome.org/PathwayBrowser/#/R-HSA-6806003
Set type: pathway
Association: protein-pathway associations from curated pathways
Measurement: association by literature curation

Genes (37):
AKT1, AKT2, AKT3, ATM, CCNA1, CCNA2, CCNG1, CDK1, CDK2, CDKN2A, CHEK2, DAXX, MAPKAP1, MDM2, MDM4, MLST8, MTOR, PDPK1, PHF20, PPP2CA, PPP2CB, PPP2R1A, PPP2R1B, PPP2R5C, PRDM1,
PRR5, RFFL, RICTOR, RNF34, RPS27A, SGK1, TP53, UBA52, UBB, UBC, USP2, USP7
